Organism: Rattus norvegicus
Source: Rat Genome Database disease ontology annotations
Evidence codes: ISO sequence orthology

Genes annotated directly (1):
- Gli2 (GLI family zinc finger 2): ISO from OMIM; ISO from ClinVar PMID:14581620

Disease: Culler-Jones syndrome
A syndrome that is characterized by hypopituitarism (mainly growth hormone deficiency), and/or postaxial polydactyly and has material basis in autosomal dominant heterozygous mutation in the GLI2 gene on chromosome 2q14. Midline facial defects and developmental delay can also be seen. The condition shows incomplete penetrance and high variable expressivity.
Identifier: DOID:0080328
Synonyms: CJS; Pallister-Hall syndrome 2; PHS2; POSTAXIAL POLYDACTYLY-ANTERIOR PITUITARY ANOMALIES-FACIAL DYSMORPHISM SYNDROME
Parent terms: is a autosomal dominant disease; is a polydactyly; is a Pallister-Hall syndrome; is a hypopituitarism
